# male courtship behavior, veined wing vibration (GO:0016545)

Organism: Drosophila melanogaster
Source: FlyEnrichr library GO Biological Process 2018
Set type: genes annotated to a Gene Ontology biological process

Genes (23):
para, Tab2, FoxP, nonA, Nlg2, fru, dsx, ato, tilB, Hr39, btv, Alh, tipE, cac, Moe, mle, CG12316, per, 5-HT7, corto, tra, aay, slo
